# NONMMUG044550

Organism: Mus musculus
Source: miEAA, NPInter precursor

microRNAs (4):
mmu-mir-148a mmu-mir-148b mmu-mir-152 mmu-mir-421
